Organism: Homo sapiens
Source: Harmonizome dataset CCLE Cell Line Gene CNV Profiles
Set type: cell line
Association: gene-cell line associations by copy number variation of gene across cell lines
Measurement: copy number variation by microarray

High copy number (3):
UGT2B15, DUSP22, OR51A4

Low copy number (48):
FIRRE, MAGEA3, SLC7A5, PLIN5, POMZP3, PRKAG2, MGC16275, RPL38, TMEM175, DGKQ, ARHGAP24, KLHL7, SBF2, TANC1, RGMA, LOC100133091, NUP214, GRM4, SPECC1L, PRKCB, NBEAL1, NOS3, TTYH2, LINC00689, COL5A1,
SEZ6L, EIF3B, HIC2, MIR548Q, LUZP2, TMEM191C, SNTG2, POLE, GSTM2, SLC39A11, ENTREP2, PI4KAP2, RASA3, VIPR2, CETN2, DHX38, FFAR3, MIR3147, LRRC37A, SLC6A12, NSDHL, PNMA5, MED26

Set: HS870T
